# Usher syndrome type 3

Organism: Homo sapiens
Source: GenCC gene-disease validity submissions

Genes (4):
- ARSG (arylsulfatase G): supportive (autosomal recessive, Orphanet) PMID:29300381
- CEP78 (centrosomal protein 78): supportive (autosomal recessive, Orphanet) PMID:27627988
- CLRN1 (clarin 1): definitive (unknown, ClinGen); supportive (autosomal recessive, Orphanet) PMID:19753315; definitive (autosomal recessive, Natera)
- HARS1 (histidyl-tRNA synthetase 1): supportive (autosomal recessive, Orphanet) PMID:22279524

Shown not to apply (1):
- HARS1 : refuted evidence (autosomal recessive, ClinGen)

Identifier: MONDO:0016485
